# monoatomic cation:bicarbonate symporter activity

Organism: Mus musculus
Source: Gene Ontology annotations
Aspect: molecular function
Evidence codes: IBA biological aspect of ancestor; IDA direct assay; IEA electronic annotation; ISO sequence orthology

Enables the transfer of a solute or solutes from one side of a membrane to the other according to the reaction: monoatomic cation(out) + HCO3-(out) = monoatomic cation(in) + HCO3-(in).

Genes annotated directly (2):
- Slc39a14 (solute carrier family 39 (zinc transporter), member 14): enables, IBA; IEA; ISO
- Slc39a8 (solute carrier family 39 (metal ion transporter), member 8): enables, IDA (has input cadmium(2+)) PMID:16638970; IDA (has input manganese(2+)) PMID:16638970; IDA (has input cadmium(2+)) PMID:18037372; IDA (has input zinc(2+); has input selenite(2-)) PMID:27166256; 4 more

Genes annotated directly: enables, IBA (5):
Slc39a5, Slc39a4, Slc39a12, Slc39a6, Slc39a10

Further genes annotated to more specific terms (6):
- Slc4a4 (solute carrier family 4 (anion exchanger), member 4)
- Slc4a5 (solute carrier family 4, sodium bicarbonate cotransporter, member 5)
- Slc4a8 (solute carrier family 4 (anion exchanger), member 8)
- Slc4a10 (solute carrier family 4, sodium bicarbonate cotransporter-like, member 10)
- Slc4a7 (solute carrier family 4, sodium bicarbonate cotransporter, member 7)
- Slc4a9 (solute carrier family 4, sodium bicarbonate cotransporter, member 9)

Identifier: GO:0140410
Synonyms: monoatomic cation:hydrogencarbonate symporter activity
Parent terms: is a bicarbonate transmembrane transporter activity; is a solute:monoatomic cation symporter activity
Child terms with annotated genes: sodium:bicarbonate symporter activity (6); zinc:bicarbonate symporter activity (1)
